deactivation
Homo sapiens, Harmonizome dataset GeneRIF Biological Term Annotations

Set type: biological term
Association: gene-biological term associations from literature-supported statements describing functions of genes
Measurement: association by literature curation

Genes (52):
- MAPK8 (mitogen-activated protein kinase 8)
- ASAP1 (ArfGAP with SH3 domain, ankyrin repeat and PH domain 1)
- KCNMA1 (potassium calcium-activated channel subfamily M alpha 1)
- ADCY5 (adenylate cyclase 5)
- GRB2 (growth factor receptor bound protein 2)
- NOX5 (NADPH oxidase 5)
- SCN9A (sodium voltage-gated channel alpha subunit 9)
- KCNMB1 (potassium calcium-activated channel subfamily M regulatory beta subunit 1)
- KCNB1 (potassium voltage-gated channel subfamily B member 1)
- KLHL1 (kelch like family member 1)
- CHRM3 (cholinergic receptor muscarinic 3)
- KCNH1 (potassium voltage-gated channel subfamily H member 1)
- KCNE1 (potassium voltage-gated channel subfamily E regulatory subunit 1)
- NR1I2 (nuclear receptor subfamily 1 group I member 2)
- IL4 (interleukin 4)
- SCN4A (sodium voltage-gated channel alpha subunit 4)
- TLR4 (toll like receptor 4)
- FHL2 (four and a half LIM domains 2)
- FBXO31 (F-box protein 31)
- GNAI1 (G protein subunit alpha i1)
- MAP3K11 (mitogen-activated protein kinase kinase kinase 11)
- KCNH2 (potassium voltage-gated channel subfamily H member 2)
- RGS9BP (regulator of G protein signaling 9 binding protein)
- EIF4EBP1 (eukaryotic translation initiation factor 4E binding protein 1)
- PDE3B (phosphodiesterase 3B)
- MAPK3 (mitogen-activated protein kinase 3)
- HRH3 (histamine receptor H3)
- HCN4 (hyperpolarization activated cyclic nucleotide gated potassium channel 4)
- IRAK3 (interleukin 1 receptor associated kinase 3)
- MTOR (mechanistic target of rapamycin kinase)
- KCNE2 (potassium voltage-gated channel subfamily E regulatory subunit 2)
- TERT (telomerase reverse transcriptase)
- GABRA1 (gamma-aminobutyric acid type A receptor subunit alpha1)
- MAPK1 (mitogen-activated protein kinase 1)
- CRBN (cereblon)
- SULT1E1 (sulfotransferase family 1E member 1)
- GABRE (gamma-aminobutyric acid type A receptor subunit epsilon)
- NAT2 (N-acetyltransferase 2)
- PPARG (peroxisome proliferator activated receptor gamma)
- AKT1 (AKT serine/threonine kinase 1)
- HRH4 (histamine receptor H4)
- CD44 (CD44 molecule (IN blood group))
- KCNQ1 (potassium voltage-gated channel subfamily Q member 1)
- CLCN2 (chloride voltage-gated channel 2)
- GLRA1 (glycine receptor alpha 1)
- ENTPD1 (ectonucleoside triphosphate diphosphohydrolase 1)
- PRKCA (protein kinase C alpha)
- MAPK14 (mitogen-activated protein kinase 14)
- MAP2K6 (mitogen-activated protein kinase kinase 6)
- KCNV2 (potassium voltage-gated channel modifier subfamily V member 2)
- P2RX4 (purinergic receptor P2X 4)
- GRIA1 (glutamate ionotropic receptor AMPA type subunit 1)
